HNRNPA3
Homo sapiens, miEAA, miRTarBase mature

microRNAs (69):
- hsa-miR-346
- hsa-miR-6744-3p
- hsa-miR-6845-3p
- hsa-miR-505-3p
- hsa-miR-6763-5p
- hsa-miR-3668
- hsa-miR-32-3p
- hsa-miR-6132
- hsa-miR-7-2-3p
- hsa-miR-6825-5p
- hsa-miR-5692a
- hsa-miR-7-1-3p
- hsa-miR-3150a-3p
- hsa-miR-557
- hsa-miR-484
- hsa-miR-155-5p
- hsa-miR-6878-5p
- hsa-miR-6722-3p
- hsa-miR-4719
- hsa-miR-4735-5p
- hsa-miR-105-5p
- hsa-miR-548aw
- hsa-miR-1909-3p
- hsa-miR-1-3p
- hsa-miR-26a-1-3p
- hsa-miR-1224-3p
- hsa-miR-6781-3p
- hsa-miR-507
- hsa-miR-2682-3p
- hsa-miR-6826-5p
- hsa-miR-129-5p
- hsa-miR-3689b-5p
- hsa-miR-6873-3p
- hsa-miR-4793-3p
- hsa-miR-518a-5p
- hsa-miR-939-5p
- hsa-miR-1260b
- hsa-miR-1343-5p
- hsa-miR-513b-5p
- hsa-miR-4768-5p
- hsa-miR-494-3p
- hsa-miR-581
- hsa-miR-548m
- hsa-miR-5093
- hsa-miR-3978
- hsa-miR-7853-5p
- hsa-miR-1229-3p
- hsa-miR-450b-5p
- hsa-miR-5087
- hsa-miR-4757-5p
- hsa-miR-380-3p
- hsa-miR-6731-3p
- hsa-miR-6833-3p
- hsa-miR-6836-5p
- hsa-miR-26a-2-3p
- hsa-miR-3175
- hsa-miR-4261
- hsa-miR-5584-5p
- hsa-miR-636
- hsa-miR-3689e
- hsa-miR-218-5p
- hsa-miR-22-3p
- hsa-miR-527
- hsa-miR-200b-3p
- hsa-miR-4325
- hsa-miR-3689a-5p
- hsa-miR-6511b-5p
- hsa-miR-3680-3p
- hsa-miR-6811-5p
